17952126-Table2
Homo sapiens, Harmonizome dataset GeneSigDB Published Gene Signatures

Study: PMID:17952126
Link: http://genesigdb.org/genesigdb/signaturedetail.jsp?signatureId=17952126-Table2
Set type: PubMedID
Association: gene-PubMedID associations by PubMedID of publication reporting gene signature
Measurement: association by data aggregation

Genes (41):
- ABCA1 (ATP binding cassette subfamily A member 1)
- AKR1C2 (aldo-keto reductase family 1 member C2)
- AKR1C3 (aldo-keto reductase family 1 member C3)
- ANXA10 (annexin A10)
- CEBPD (CCAAT enhancer binding protein delta)
- CLCF1 (cardiotrophin like cytokine factor 1)
- CLDN14 (claudin 14)
- CSF2 (colony stimulating factor 2)
- CXCL8 (C-X-C motif chemokine ligand 8)
- DDAH2 (DDAH family member 2, ADMA-independent)
- EREG (epiregulin)
- FTH1 (ferritin heavy chain 1)
- GCLC (glutamate-cysteine ligase catalytic subunit)
- GCLM (glutamate-cysteine ligase modifier subunit)
- H2AC19 (H2A clustered histone 19)
- H2BC7 (H2B clustered histone 7)
- HMOX1 (heme oxygenase 1)
- HPGD (15-hydroxyprostaglandin dehydrogenase)
- INSR (insulin receptor)
- KLF11 (KLF transcription factor 11)
- MMP13 (matrix metallopeptidase 13)
- MT1X (metallothionein 1X)
- NFE2L2 (NFE2 like bZIP transcription factor 2)
- NQO1 (NAD(P)H quinone dehydrogenase 1)
- PLA2G4A (phospholipase A2 group IVA)
- PLAGL2 (PLAG1 like zinc finger 2)
- PTGS1 (prostaglandin-endoperoxide synthase 1)
- PTGS2 (prostaglandin-endoperoxide synthase 2)
- PTHLH (parathyroid hormone like hormone)
- RELN (reelin)
- RGL1 (ral guanine nucleotide dissociation stimulator like 1)
- RSAD2 (radical S-adenosyl methionine domain containing 2)
- SIM2 (SIM bHLH transcription factor 2)
- SOD2 (superoxide dismutase 2)
- SQSTM1 (sequestosome 1)
- STK3 (serine/threonine kinase 3)
- TFPI2 (tissue factor pathway inhibitor 2)
- TLR2 (toll like receptor 2)
- TNFRSF11B (TNF receptor superfamily member 11b)
- TXNRD1 (thioredoxin reductase 1)
- VEGFA (vascular endothelial growth factor A)
